Set: Human rhinovirus B79 2C
Species: Homo sapiens
Database: Enrichr library Virus-Host PPI P-HIPSTer 2020
Set type: human proteins that interact, or are predicted to interact, with a virus or viral protein
Resource: http://phipster.org/

Genes (17):
ATM, BRCA1, GRB2, PSMC4, SRC, STAT1, STAT3, TERF1, TERF2, TK1, VCP, YWHAB, YWHAE, YWHAG, YWHAH, YWHAQ, YWHAZ
